Factor: ESR1 (estrogen receptor 1) (part 15 of 19)
Species: Homo sapiens
Database: GTRD 20.06
Method: at least one ChIP-seq meta-cluster of the factor in the promoter, -1000 to +100 bp from the transcription start site

Bound genes, continued:
ENSG00000281469 FZD1 TRPC6P9 SAR1B GSK3A TNNT2 NAA40 ENSG00000255443 KIT OR2B6 LOC101927358 ENSG00000213522 PER3 RPL37P21 SPIRE1 IGHV4-30-2 ENSG00000280229 ENSG00000247699 USF3 RPL35P1 LINC02870 GZF1 LOC124900541 RNF41 GML
ENSG00000222386 DPYD-AS1 AC011465.1 BTBD9 KRT18P34 RNU6-364P AC010511.1 EIF4BP2 IGHV2-26 AC012360.2 SNORD26 SNHG5 ENSG00000262526 ENSG00000236168 PSMA2 NAALADL2 ENSG00000267383 ENSG00000250354 CAMK4 ENSG00000266501 ENSG00000240435 AC024619.1 DCAF13 MUC16 TFF3
TEAD1-AS1 ZNF667 LINC01893 ENSG00000242908 ENSG00000253680 PTPRF PM20D2 RNU4-58P AC034213.1 ENSG00000254725 RPL7P5 RCC1L RNU6-1179P CHST3 CLDND1 ENSG00000235115 RNU7-38P FOXJ2 ENSG00000256081 OR5M3 EIF4EP4 AC242842.1 ENSG00000253242 AL022322.2 RPL5P13
SNORA41 ENSG00000248543 MSL1 LOC105375224 ZIK1 AC084824.3 SNORA62 ENSG00000258091 ORC3 CCL5 AL161729.2 ENSG00000279908 AP004550.1 FSTL3 RNA5SP197 LMF1-AS1 RAB28P3 ST6GALNAC4 AC007496.2 ENSG00000279031 RNU6-1051P ENSG00000276965 SNORA10 KIFAP3 ENSG00000235550
MR1 ENSG00000256650 RPS10P1 RNA5SP147 ENSG00000259931 CDYL TAS2R31 ENSG00000233705 MIDN ENSG00000229922 FAM237B CILK1 IL4 HOXD11 MYL7 RRP1B LINC01748 AL133243.3 ENSG00000248999 GTF2F1 MIR3132 AP003471.1 TDRD9 AC027287.2 ANKRD17-DT
LARP4 EPOP MIR4328 CFTR-AS1 TOMM40 ENSG00000212528 ENSG00000267142 ENSG00000228124 ENSG00000232889 ENSG00000244245 ENSG00000217004 AC004147.5 ATP13A2 OR2AT1P HSPB6 ENSG00000253779 RHOT1 ENSG00000231529 LOC100422204 GPANK1 CTSS CDK6-AS1 UQCRB-AS1 AC091588.1 AC024614.4
ENSG00000279592 PBXIP1 TRAV3 ENSG00000240063 ZFAND2AP2 FRMD5 TRAJ54 ANKRD19P MIR4300HG TSGA10IP ENSG00000229254 DEK ENSG00000258854 ENSG00000253929 ENSG00000280130 MAP3K6 AL359693.1 ENSG00000234168 ENSG00000265897 ENSG00000248347 AC004148.1 LCMT1-AS1 ZNF251 C8orf44 RPF2P2
AKAP12 ENSG00000271277 AK3P4 TRIM67-AS1 ENSG00000280394 SNORD97 DYNC1LI1 CORO1A LOC124901859 DUS1L SPACA3 CRIM1 UCHL1 MIR346 LINC01847 FP325330.3 AC034234.1 OR4C5 LGR4-AS1 AC104785.1 LINC01606 RPEL1 LOC100288241 OR10AE3P ENSG00000227638
ZBTB10 AL359458.1 ZNF613 AC090365.1 ENSG00000214405 LOC105375977 SPATA21 TMEM151A MIR7851 AL162591.2 CORIN UBE2V2 POM121L9P AC006967.3 PDCD6IP ZNF155 AC020978.3 STIM1 ENSG00000231801 ENSG00000263366 RPL35P9 ENSG00000259338 ENSG00000247311 MIR4502 ENSG00000248517
AC243972.1 HSPA9 ENSG00000236478 CRB3P1 LOC102723831 C16orf46-AS1 OR8S21P DYNLL2 OR1AB1P LINC01656 WDR48 CAPNS1 ENSG00000249947 DNAJC12 SIRT3 AC087623.2 AF129075.2 ENSG00000232559 ENSG00000213721 PTPRT-DT KLF18 ARHGEF4-AS1 SNX9-AS1 LOC124901048 AL390856.1
ZNF706 SNORA77B RPL17P35 AC012645.2 AC004522.3 AC025034.1 ENSG00000279684 ENSG00000258038 ENSG00000214593 DRD5 EDN3 ENSG00000263311 PRR18 ADNP2 LOC124901122 PSAT1 PCDHB14 RPS6P12 ENSG00000225774 RNU6-601P STK4 MDFIC CASP6 NPPB ENSG00000266479
ENSG00000248716 NPTN RPL23AP85 TRPC3 PLEKHG6 ENSG00000241057 RNASET2 ENSG00000250885 UNC119B ENSG00000235108 MIR554 HCN2 PRC1-AS1 PEDS1-UBE2V1 SPATA2L BDH2 FADS1 RNU6-11P AC073062.1 SEPTIN11 DHX29 RNA5SP279 CLIC3 RN7SL250P LOC284788
MYG1 ENSG00000279187 AHCYL1 MIR4435-1 IGHV1-12 SLC35E2B LOC124903670 C2CD4D AC008871.1 H2AL3 CLMAT3 UQCRFS1-DT EVI5 AP003419.2 CCT3 RPAP1 TRIM27 AC002470.1 LOC100128079 ENSG00000231208 CYP2C56P ENSG00000224671 RNU6-1243P GLUD1 SNORD15A
C20orf173 DMRTC2 SPATA6 AL139393.2 ENSG00000224547 ENSG00000250432 BCKDHA LOC105375344 ENSG00000231471 CARMIL2P1 GDF11 TMEM68 ZNF98 SCARNA20 ENSG00000264150 ENSG00000228829 ENSG00000226205 CNIH1 LDB1 PCDH10-DT AC145207.2 SNORD3G MYEOV ENSG00000240673 AC016957.2
RN7SL394P DDX43 AC015909.3 RNA5SP295 ENSG00000229291 ENSG00000251148 ENSG00000253887 MIR9-1 FBLN5 RNU6-91P ENSG00000224134 RNA5SP476 ENSG00000250725 SAXO1 ENSG00000232502 LOC124905170 ENSG00000267611 TRBV7-5 ENSG00000283097 AC068189.1 SEMA3E CHAD TSPAN6 ST6GAL2 CNPY1
MIR103B1 ENSG00000279472 AC015967.1 GP5 STAC AL355097.1 SNRNP40 ENSG00000178836 POU5F1P4 RNU6ATAC32P FAM184B PPIAP46 HMGXB4 ENSG00000272694 RPS29P23 TFAP2E-AS1 ENSG00000226592 SLC30A6P1 GHDC NAPSB GTF3AP2 LRP1-AS ENSG00000236508 TEX13A MIR6826
RNU6-616P SNORD114-28 ENSG00000235816 ENSG00000229213 ENSG00000270218 SUGT1P3 ADSL AC138811.1 ENSG00000251440 AL662884.1 FOS DIS3L ENSG00000237054 ENSG00000223575 KRT87P PPIAP56 RECQL5 PKP4 AC021382.1 SEPHS1P6 ENSG00000250666 SIPA1L1-AS1 SELENOW MAGOH-DT ENSG00000277227
UBE2D3P3 LOC124904542 RPL23AP43 LINC03110 PI4KB EEF1A1P36 CTC1 MIR3926-2 AL356608.1 NOL4L-AS1 CTSW CALHM2 VKORC1 ADAMTS9-AS1 ITCH AC091730.1 TAOK1 CCDC137P2 AL359694.2 IGHV4-28 AL669970.1 AC020661.4 RNU6-792P KRT18P56 LINC02067
PNKP PLCB3 LINC01264 ZC3H11A ENSG00000204003 AC013451.2 ENSG00000257852 H2AX ENSG00000270893 ENSG00000101883 AC048387.1 TRAV11 OR2B7P INAVA SCARNA21 SLIT1 ENSG00000283156 ENSG00000216378 PPIAP81 WDPCP IGHJ3P CD244 RN7SL73P GCSAM SYCE2
PAK6-AS1 RNU1-119P ENSG00000230299 ZNF510 ENSG00000271042 WDR87 AC024610.2 NDUFS2 EMB AC026202.1 AC007036.3 WHRN AC005393.1 AC107463.1 OR4A18P AC010605.1 SUN5 ENSG00000280269 IGFBP7 SLC16A7 FARS2 KRT86 EPHA7 RN7SL344P ENSG00000224630
ENSG00000231931 ENSG00000227514 PRUNE1 MIR1286 ENSG00000275314 FKBP3 ENSG00000253778 C8orf74 ENSG00000237956 MIR551B CREBZF ENSG00000237963 ENSG00000249495 ZNF470-DT TPST2P1 HSF2 LINC01479 TXLNB MT-ND4L SNORD115-25 GTF2IRD2B PGRMC1 EPHB4 SNORA30B ENSG00000280351
AP002802.1 RPS2P35 CHST1 AC126773.3 LINC02658 ACTG1P23 RPL23AP51 FOSB ENSG00000263368 AC008906.1 LINC02535 BAG5 AC118755.2 SMARCC1 FMR1NB MTND5P11 IRF2BPL ENSG00000235438 LOC102606466 AL139237.1 VN1R93P BNIPL IL5 DPH1 NAMPTP2
AP003059.2 ENSG00000270344 ENSG00000270929 ENSG00000258205 ENSG00000270665 OBSCN-AS1 AL137220.1 TRMT11 ENSG00000258628 RUMY4 MAST4 RNA5SP439 COL9A1 ENSG00000258300 ENSG00000227840 LINC02723 ENSG00000149443 HNRNPCP7 DEFB131B HS3ST4 LOC100288123 MTND6P18 OOSP2 HCRTR2 ENSG00000222210
COA1 RPS23P5 AC106900.1 RNA5SP244 LOC124904809 ENSG00000278275 RPL37A-DT AC009558.1 FAF2 DNAH7 TAF7L TMEM170B FKBP6 PAMR1 GGT6 ENPP7P14 SOFU1 ENSG00000256643 LRRC75A IL13 TMED6 ENSG00000283675 GAS6 NHSL2 AC117462.1
ZNF695 AL354984.1 GOLGA4 ENSG00000251066 SULF1 MTCO1P24 PIGBOS1 SNORD1A SAMTOR TRAJ35 VN2R9P IMMTP1 ENSG00000270846 IL9R PMP2 AL020996.1 ENSG00000280134 SCN2B GABRG1 RNF138 PAK1 CLDN2 AC007216.2 AL512488.1 CASD1
ACTG1P12 ENSG00000280426 RPS3AP34 PABPN1L RNU6-125P HTN1 AC013564.1 ENSG00000241493 AC104211.3 NOX1 LOC105374901 ENSG00000228816 PHKA2 ENSG00000283563 ENSG00000278330 UGCG ENSG00000281126 EED CYTL1 HMGN1P32 PIK3C2B ENSG00000228525 TEX28 CCN3 ENSG00000227300
ENGASE CLUHP5 DPH5 ENSG00000231005 POM121L12 MIR221 AC004528.2 AP003031.1 RN7SL57P ERVH48-1 RPL24P4 ORMDL1 AL358215.2 ENSG00000233045 ENSG00000225811 MIR1302-7 ENSG00000229211 ZNF607 CA5BP1 ENSG00000230757 AC022916.4 ELFN1 LOC107985453 CYP3A7 VPS51P1
LOC100287539 RNU6-956P LOC105372480 CHRNA1 ENSG00000258427 BX664718.1 PLXDC1 PKIG DTWD2 RNA5SP104 ENSG00000278587 ENSG00000229988 TIMP4 ENSG00000279678 PLLP SNORD114-26 ENSG00000266251 ENSG00000258114 MTF2 PNPLA4 LOC124900792 SSPN-AS1 SEC14L1P1 MIR153-1 OR5BJ1P
MIR664A ENSG00000237141 AC103726.2 NT5C1B-RDH14 DUSP15 AC027031.2 MUCL3 ENSG00000259498 AL359918.2 ENSG00000260900 PITRM1 ODAPH AC073610.2 RNU6-1246P FRRS1 AC087277.1 ENSG00000236414 ENSG00000232089 HAUS5-DT SLC2A13P1 RPL7 AC008667.4 AC092794.1 LOC124900527 AC092807.1
ENSG00000260375 ARHGAP22 TRIM35 MIR941-2 MYADML2 CR1 IGHV3-66 AL049646.1 TOP1 GLIPR2 MTND5P32 ENSG00000254428 STAP1 AP001107.5 TERF2 RN7SL461P ENSG00000271049 MAFG AC009227.2 LOC101929408 P2RY13 SNRPGP16 ENSG00000276620 ERAL1 USP27X
ENSG00000230372 ENSG00000279772 LIPH CYP4A11 AC020934.2 INHBA-AS1 RNU6-674P LOC100131939 USH2A-AS2 RYK CORO1B MIR409 ENSG00000260445 MIR1185-1 AC007922.2 AC063943.1 RN7SL803P MIR3978 AL157888.1 ENSG00000225053 OPN1LW SDCBPP1 ENSG00000232320 ENSG00000250753 ENSG00000269519
ZMYM3 NEURL4 MT-CO2 ENSG00000273988 LINC01638 DNAJC8 RN7SL411P FXNP2 ADAM9 OR1N1 ENSG00000203321 LOC102723323 ZNF143 LOC124902105 IL18 ENSG00000274055 ENSG00000245904 ENSG00000256083 ZKSCAN4 CNOT12 PCDHGA12 ENSG00000188828 TACR3 ENSG00000214584 AC022960.2
NMUR2 RETREG2 PON3 ABHD4 PRSS16 ENSG00000244171 ENSG00000242068 EIF4A1P6 SEPTIN2P1 ENSG00000230201 RPL12P45 AL645608.2 SNORA11G RTN4RL1-AS1 NIFKP8 RBP7 RNU6-940P LOC124900333 ADSS2 RTL8B ENSG00000250313 RAP1GDS1 AC091488.1 IGHV3-15 RPL34P26
ENSG00000248155 APOBEC1 PIEZO1P1 RSPH4A ENSG00000233183 EIF2S3 HAS3 ENSG00000272677 HSBP1 TMT1A SLC22A23 PRELID3BP5 ENSG00000259334 FCGR1A RNU6-142P ENSG00000224195 LINC01531 KRTAP10-3 ISG20L2 POLD2 AC013356.3 AC092746.1 ENSG00000270244 AC104653.2 MAPKAPK5
C8orf33 ENSG00000225990 LMBRD2 RNU6-619P AC099329.2 MIR4435-2HG ENSG00000215878 IGHD2-15 NKX6-3 BTF3L4 ENSG00000254812 SPCS3 RHBDD1 CCDC78 DARS1 ENSG00000220730 ENSG00000252839 RNA5SP184 LINC01784 TRAIP GBA3 PLA2R1 TXNRD1-AS1 ENSG00000150526 ZNF816-ZNF321P
CSF2RB CYP2A7P1 LINC02521 ENSG00000271494 LINC02539 ENSG00000260285 AP000943.1 CDONP1 P3H3 SLC41A1 PRR11 ENSG00000227925 RNU6-727P FOXL1 SYNPR AC013546.1 PTH1R ENSG00000225904 AC104996.1 C8orf89 MIR3155A CHMP3-AS1 SARAF RARRES1 OR5BA1P
FER1L5 LMBRD1 PPM1B AP5M1 AC092070.1 NXT1 FGF1 AL513327.1 LOC101928596 TARBP1 RN7SKP236 AC078777.1 ECI2-DT DNAH11 ENSG00000282413 BACH1-IT1 LOC107986337 AC007849.1 AP001619.1 RPL31P57 C1QTNF5 ENSG00000257005 ENSG00000231139 STARD4 ENSG00000250329
HAX1 RFFL RPS6KC1 KHSRPP1 MIR4477A IFNG-AS1 PRKAG1 NKX3-2 ENSG00000249776 SNX10-AS1 PDZD7 ENSG00000254279 ENSG00000213187 LINC02135 FXYD6-AS1 TMEM274P ANKRD33B ENSG00000220884 SLC5A7 SLC66A2P1 COX6A1P6 KLHDC2 ENSG00000226886 SCGB3A1 OR6E1P
RN7SL482P RNA5SP496 ENSG00000250359 ENSG00000250349 TAL2 AC102797.1 AC126323.6 MIR367 AC132872.1 ENSG00000254271 ATP10D RN7SL408P TM4SF18 PSAP LINC03095 ENSG00000213073 RNU1-5P ENSG00000271558 AL136115.2 TTC7B LOC100421386 RNU6-269P ENSG00000280397 CCDC69 SPATA3
F2RL1 MIR4701 RHBDF1P1 ENSG00000224680 RNY3P14 RIC8A CAMK2N2 UGT2A3P7 ZNF563 MIR4292 ENSG00000186676 SNORD107 ZMYM4 MIR1303 AC026790.1 ANKRD20A3P AC073052.2 CSTF3 RNA5SP257 ADRA1D ENSG00000253555 TMEM40 ENSG00000228050 ELOVL6 LOC100422641
AL390862.1 SAA1 SPATS2 GPR31 CCDC14 ENSG00000261395 ENSG00000279498 PTPRN MIR2276 ENSG00000269153 ENSG00000239281 PRDX4 IL18RAP MS4A7 ZNF454 SGCZ VWA7 RNA5SP291 SNORD115-6 RPL28 ZNF571-AS1 ENSG00000279441 ENSG00000233482 ZNF225 AC132825.3
COQ10A ENSG00000256540 DNAJC19 LOC105377259 AL136038.2 NIFKP1 CDK5RAP1 UBOX5 TAX1BP3 ATP6V0E1 RER1 UGT1A9 AP1G2-AS1 AC097461.1 SNORD114-13 ASNSP4 ENSG00000231424 MIR524 PRXL2B ERMARD MIR6740 ENSG00000235332 LOC124904137 NT5M ENSG00000227203
ZNF391 RNA5SP335 ENSG00000271576 ACBD4 ACTR3C BMS1P17 ENSG00000270475 KCTD1 ENSG00000260991 CD300LD ENSG00000279432 CHEK2 AC093732.1 CD1B CCT8P1 ENSG00000270336 RPLP0P4 ANKRD13B ITIH1 THAP12P8 KCNQ1DN KCNB1 ENSG00000270996 ENSG00000249028 SCYL2P1
RNA5SP489 ENSG00000262855 CYP4A43P LENG1 GXYLT1 RPL6 STAT4-AS1 RPL21P65 SACK1E NAP1L5 CFLAR-AS1 AC025283.2 BEST4 MIR1976 BRAP CYLD-AS1 GMPPA ENSG00000261471 ENSG00000283332 AC025576.1 LINC02590 ENSG00000242195 FSHR LOC105370802 BPNT1
LINC01507 ENSG00000278334 AMANZI AGA MOXD1 AP001180.2 LOC105373496 GPX3 ZBED5-AS1 ENSG00000120709 OGDHL AC024075.1 CAVIN1 SBK3 ABCB1 DCPH1 POLD3 ENSG00000256966 SNORD114-2 CPPED1 LINC00327 MIR662 SPMIP11 VSTM2A-OT1 AC008663.1
ENSG00000218363 ENSG00000267582 KATNB1 AC008885.2 CFDP1 RN7SL657P PKLR ENSG00000228460 GCSHP5 LOC124900494 TTC3 ENSG00000215156 BMAL1 MIR3185 ALDH3A1 ENSG00000219159 CTPS1 RPS15AP27 ENSG00000239626 ENSG00000257657 AP001160.2 KIF26B C9orf85 ENSG00000228195 DCAF8
ENSG00000244265 LINC01898 ZNF415 FAM239B CCDC146 ENSG00000279484 ENSG00000236713 ENSG00000229593 MMD ENSG00000267446 MIR7155 ROPN1L PHF5A ZFX RRS1 NIPA2 SNX8 ENSG00000280166 UNC93B6 LINC01152 H2BP3 RN7SL70P COL18A1 ADAMTS9-AS2 CYP2D8P
GABRA5 AC068675.1 ENSG00000231569 IGKV1-6 LOC124906377 ENSG00000213514 ENSG00000255166 PDK1P1 AC008915.1 LINC01696 BOD1L1 MIR8086 RNU7-169P OR7E108P ENSG00000251271 VPS37D ENSG00000224550 ENSG00000280744 ENSG00000259059 ENSG00000280778 NCOA3 LOC124904434 TST AL590644.1 DBNDD1
GPC6-AS1 LOC100419684 LOC100421385 LIN7B LOC100506551 ENSG00000251539 PSME2P4 ENSG00000278972 GABRR1 NEMF RREB1 AC068389.3 LOC100420386 ENSG00000232369 ENSG00000262995 SLC25A26 AC090774.2 ENSG00000274817 TPI1P2 KLRK1-AS1 CD3D SEC11A ENSG00000253975 ENSG00000253124 ENSG00000231234
CSPG4P13 DIPK1A PRSS58 AC104233.1 ACTC1 PRSS55 APBB1 EN2 SNORD65B DAP LINC01221 AC027544.2 AC109322.1 ZNF490 OR10J5 ENSG00000251333 RPS26 AP002812.2 ENSG00000233118 ENSG00000255141 GALNT7-DT LINC02850 CDC50B RN7SL58P LOC100419318
ATG14 ENSG00000243696 RN7SL525P ENSG00000255039 AC022150.2 AL121781.1 CAPN5 RARRES2P3 AL589765.1 ENSG00000269859 BDKRB1 ENSG00000278942 GLB1 ENSG00000260618 ENSG00000271985 TMEM269 LGR4 AGAP6 PROZ ENSG00000278621 AC025580.3 LINC02837 CABP1-DT ENSG00000236770 ENSG00000235991
AC009531.1 AKAP11 ENSG00000255448 ENSG00000283446 ENSG00000225971 ENSG00000255222 OR5AC1 LAMA4 ENSG00000254447 LOC124900564 FUOM SLAMF1 MIR190A ENSG00000211676 AC007406.1 TRPC6P10 IGLJ4 ZBED8L ENSG00000272933 AC005180.1 RPL23AP42 ENSG00000259205 ENSG00000256950 KMT2B HNRNPA3P17
ENSG00000240751 FANCL JMY RPL19P5 ENSG00000233109 MIR4440 ENSG00000250387 RN7SL319P ENSG00000255010 RPS6KA2 ENSG00000235943 PCSK4 ENSG00000268510 ENSG00000237242 NPFFR2 DYRK4 AC090922.1 AC018358.1 ENSG00000260479 GDA ENSG00000248537 ENSG00000279405 YWHAEP4 CCDC38 MIR4436A
ENSG00000250441 INPP5B TMEM105 MYO5B RPS27AP8 ENSG00000275029 MIR4633 ENSG00000278822 C1QA STK10 AC104119.1 RN7SL706P ENSG00000242262 SRP14P3 PGA3 LINC02130 AL133370.1 SYS1-DBNDD2 AC113382.2 ACVRL1 ZNF252P ENSG00000278886 MRPS33 LGALS3 ENSG00000276884
RNU6-910P ACSS2 CD300A PCED1A ENSG00000229786 ENSG00000259246 RUNDC3B STS CHMP1B VPS50 ARV1 ATOSA AC244517.4 OOEPP2 ENSG00000279821 ENSG00000252230 DENND6A MIR3938 CMAS ENSG00000279527 ENSG00000233870 MIR4475 DCTPP1 SLC2A11 MAP7-AS1
HRH2 INTS2 HRK ARL1 AC004461.2 ENSG00000262008 ENSG00000238164 LOC124900185 ENSG00000229122 MRPL54 HMGB3P16 TOM1 APLP2 AL160408.5 MITD1 ENSG00000213216 ENSG00000234706 MT-TL2 RFKP6 FDPSP4 PWWP3B AC079203.2 SLC7A1 ENSG00000228312 ATOH1
POLE2 ENSG00000235493 AC106782.5 PCOTH CACNG5 ENSG00000270332 AC023906.2 AC004477.2 AC068014.1 LOC100421901 PPIAP36 ENSG00000228663 LOC100288510 DCAF8-DT SNRPCP14 LYPD6B MIR449C ENSG00000261886 MRPL41 KIF4B ENSG00000229182 UICLM AC105343.1 FNDC7 ENSG00000262518
AC136475.8 RNU4ATAC6P ELOCP23 LINC00488 MAP7D3 AC243830.2 OR10N1P CLCC1 LINC01809 PIK3R1 AL590483.1 AC096666.1 AL035458.2 LINC00957 ENSG00000249175 RN7SL385P ENSG00000250411 ENSG00000179362 AC005695.3 KRT8P11 NOVA1-DT ENSG00000261332 ZCRB1 ENSG00000213452 CCKBR
GRPEL2 ENSG00000279250 ATP11C GEMIN4 ENSG00000276538 DDHD1-DT CD1D AL160408.4 ACSF3 AC012157.2 LOC100129456 THAP9-AS1 PHB2 NPRL3 SNORD3J ENSG00000258336 AC129510.2 CDS1 MIR504 AC108136.1 AL022100.2 C4orf17 MALT1-AS1 TMEM38B ENSG00000261067
ACTA1 RPL13P5 PCYT2 LINC00652 LOC105370473 RNU6-901P FBXL15 MTCO3P28 ENSG00000254216 ENSG00000244358 C3orf70 TXLNA ENSG00000260249 GPM6A ENSG00000215720 ENSG00000258500 ENSG00000201827 ENSG00000228352 AC105094.2 ENSG00000243491 ENSG00000235581 SAP25 AL355816.2 LRP4 AC104695.3
MPV17L2P1 AC015712.7 IGLV2-14 KCTD14 FILNC1 SLC4A8-AS1 MYOCD AZGP1P2 ENSG00000283142 LOC124901861 AC026719.2 UIMC1 MIR4273 GLYCTK MTND1P32 ENSG00000235483 ENSG00000250667 MTERF2 ENSG00000279174 LINC01989 IGHV3-33 AP5Z1 LINC01149 AC026401.2 PTPDC1
AL390726.3 AC010451.2 KCTD15 VAT1L ENSG00000266009 ENSG00000254816 ENSG00000230192 SMIM32 AC010463.3 ENSG00000279388 ENSG00000275550 AC002428.1 RPSAP5 RN7SL164P ENSG00000213549 ENSG00000228252 ENSG00000245552 ENSG00000267063 ACSM4 BLVRB AC011374.1 LOC112268176 NACAP6 SHC1 TIMP1
ENSG00000225170 PDHA1P1 AC010731.2 CLRN1 ACAD9 AC010745.3 ENSG00000281008 ATP6V0D1-DT ZNF230-DT AL021707.8 RNU105C ROCK1P1 AC084871.1 ENSG00000224295 RNU6-389P ENSG00000258332 AL359792.1 MROH2B LOC100420027 ENSG00000231566 RALGPS1 RPL31P41 INTS11 RFX5-AS1 ENSG00000261259
NPVF ENSG00000237746 LINC01271 CD82 APTR LINC02493 AC104461.1 ENSG00000243402 RPL35AP3 ENSG00000248521 DHX36 AL359962.2 DNAJC14 ENSG00000277672 GOT1-DT VIP LOC124900376 RNU5A-8P RNU6-1024P KHDRBS1 RNA5SP535 LINC03223 HMGN1P34 ABI2 GCNT4
HEPACAM2 ENSG00000198454 PLXNC1-AS1 ENSG00000233020 PYHIN1 MECOM NEK1 TRMT61B IKZF5 POM121L2 AP003680.1 AL391119.1 TUBB4B AC092168.2 LIPT1 ENSG00000237273 ENSG00000279119 TNFSF11 POLR1E GNAL SFMBT2 AC007283.1 ENSG00000257514 PSMC1P11 ENSG00000254213
BAIAP2-DT FASN RPL7AP21 UTP20 LEP MIR4320 ZMAT4 AC103764.1 LINC00703 ENSG00000262434 ENSG00000227852 AC002310.4 LINC03126 AC104187.1 ENSG00000276055 SLC19A3 LOC105370941 SS18 ENSG00000219700 ARF5 ZUP1 LOC100420324 OXSM ICAM2 RPS6KA5
LINC01273 RPL23AP40 WNT5B AC125613.1 ENSG00000243023 MFSD2A PBX4 NCR3LG1 RAC3 AL162742.1 DUSP12 NCSTN DNAAF11P1 ENSG00000239969 ENSG00000275625 SLC11A2 ENSG00000283229 AC012307.1 TMEM132C ANKRD55 PPM1M AC011507.1 SCEL-AS1 AC080013.6 AL109976.1
ENSG00000249407 ZNF503-AS2 RPL31P26 IFT56 LINC00184 ENSG00000259712 ENSG00000279222 PNMA8C IGLV8-61 RNU6-226P RPS13P8 RNU6ATAC30P RGS7BP RNA5SP372 ENSG00000258417 TRAV20 APC ENSG00000230227 CALM2 MTFR1 AC102945.1 HSD17B6 SLAIN2 AL391645.1 ENSG00000265031
LOC100420423 RNA5SP105 PRPF19 ENSG00000237417 ENSG00000261045 ENSG00000259775 SUGT1P2 TRBV6-4 TBC1D30 ENSG00000256349 SLC14A1 CEP126 LINC01885 ENSG00000234692 ENSG00000280299 ENSG00000227632 ENSG00000276556 LOC124900461 USP44 FAM99A ENSG00000255144 LOC124900326 RNU6-834P AC084398.2 RPS2P13
AC092067.1 MIR3177 TAF4B AC110048.2 AC026271.3 AKIRIN1P1 CFL1P8 MIR4484 LOC100131080 ENSG00000254181 ENSG00000231579 AL353740.1 RNU6-470P AC107892.1 TAAR4P AL157373.2 RPL34 AIDAP2 ENSG00000226789 LOC124900237 ENSG00000231340 ENSG00000250025 PDK1P2 AC092611.2 SLCO1A2
HCG22 SPP1 AP000873.3 RN7SKP225 ENSG00000279289 LOC124903092 ENSG00000258764 ENSG00000234445 KAT7 ENSG00000258154 SCARNA23 RPL23AP41 AC103564.1 AL592114.3 MIR759 ENSG00000224063 SALL4P5 DTWD1P1 LOC101929269 LOC105373346 HTR7 AC022035.1 ENSG00000255427 ENSG00000271355 ENSG00000240419
MEA1 AC073862.1 SULT1C4 FOXB2 SH3GL1P1 MIR4465 RNU6-1095P RN7SL363P PBLD AC068025.1 AL136439.1 AC115989.1 DMAP1 TERC FAM204A RN7SL328P PHGDH KBTBD11-OT1 DNAH12 ENSG00000251363 ENSG00000251553 ENSG00000216867 MPP4 MIR6731 LAMP1
AL590302.1 RN7SKP51 DNAJB4 EN1 ENSG00000262636 PSG11 AP001020.3 AC098587.1 LINC01639 LOC100421868 ZDHHC20 PHOX2A ENSG00000197364 RNU6-778P LINC02951 ENSG00000270347 LOC124900307 FABP12 KBTBD7 LINC02280 NEK3 ENSG00000232203 BOLA3 FAM131B-AS2 TERB1
ENSG00000250099 OR51G2 KCNE2 AC009505.1 MINAR1 ENSG00000279412 RPS6KA2-IT1 GTF2A1-AS1 PCDHGB8P DNTT RNU6ATAC11P GIMAP4 ENSG00000213036 EMBP1 ENSG00000261092 ENSG00000254635 ENSG00000265750 MIR4330 RPS15AP29 HMGN1P10 RIC3 NT5C3AP1 ENSG00000274328 AL391261.4 RNU7-61P
RNU6-694P TRAPPC9 SLX4 ENSG00000260443 ENSG00000227911 ENSG00000231167 AC099788.1 ASB16 AC122694.1 PCDHGA1 H1-9P DHRS9 LOC100420116 CLCF1 RN7SKP168 KATNBL1P5 MBD4 RN7SL705P ANG ENSG00000206417 ENSG00000219532 NKD1 SH2D7 AC027228.2 ENSG00000277994
CYP20A1 RPS2P23 AL080313.1 RPS6P5 AL162430.2 ENSG00000271330 LOC124900211 RSKR CREB1 ENSG00000236246 TRAF6 SYT9-AS1 LINC01680 ENSG00000226964 PROP1 MIR4762 KRTAP4-8 OTX2 MGST3 ENSG00000229287 PREX1 TTLL11-IT1 NRGN SLC22A11 AC011363.1
MIR6744 AC009118.2 OPRM1 AC040934.1 RNU7-200P AC008870.1 FLG-AS1 AC007557.3 ENSG00000282742 TPST1 RPL35AP LOC124903421 RNU6-845P SEMA3D ENSG00000242602 TRAF3IP2 ENSG00000228612 ENSG00000283328 AC103843.1 GTSF1L TMCO2 NDUFC2-KCTD14 DEPDC5 ENSG00000234964 CHN2
ENSG00000262959 VNN3P TIGIT TSHZ3 ENSG00000219487 MAP1LC3A OR2AT4 ENSG00000276535 LZTS2 ENSG00000278957 CES2 AC122710.1 AC106789.1 COX8A ARRB2 ENSG00000267076 RIPK2 RPL7P7 IARS2P1 AC087500.2 MIR320C1 SAYSD1 ENSG00000227215 GINS2 ENSG00000246115
DCUN1D3 SLC27A4 HMGB2 SC5D RN7SKP299 HK3 ENSG00000274500 ZDHHC8BP AMOTL1 NDUFV1 RPL7P30 AC084262.1 LOC124902827 ENSG00000237361 ENSG00000216813 ERCC3 CST11 RNU6-1141P CCT5 ENSG00000274864 LOC105374042 MTCO1P14 LOC124901856 AC073257.1 LINC00229
KRABD4 PYCR1 AC104365.2 SNORD14C MIR412 ENSG00000255221 ENSG00000259136 MIR3160-2 RNU6-670P ENSG00000250091 AC109462.2 ENSG00000269019 AC108863.2 AC027335.1 SPMIP9 RUVBL1-AS1 BTG2-DT ENSG00000274430 ENSG00000234259 MGAT1 ENSG00000242209 PGAM3P ENSG00000271611 BEND6 ENSG00000258690
TAFA5-AS1 ENSG00000219186 PIGB MIR548J NUDT7 AC105020.2 LINC00424 RN7SL468P RBM44 RBMX2P1 EEIG1 RNU6-505P AC132807.1 THOC7 EPB41L4A-DT MIR3178 CYP21A2 C2 ENSG00000244086 LOC105375875 RAB5A RAB11FIP5 C10orf67 FAM8A1 ENSG00000270919
EOLA2 ENSG00000234894 AL157400.3 AL355112.1 WNT7B ADAMTSL2 KCNQ4 LOC100419512 NOL4L ENSG00000279690 ARMC3 PWP2 AHSA2P AC015849.3 DDX11 ENSG00000279465 CD46P1 AHCYP3 ZNF428 LINC01201 LOC101928893 LOC100420114 IDI2-AS1 AC068790.2 TMEM74
AVEN BLTP3B-DT ENSG00000273596 MIR3659 ENSG00000227440 LINC00851 RHOBTB2-AS1 ENSG00000224723 PLAAT3 ENSG00000282988 RNU6-701P ENSG00000197912 ENSG00000261080 ARHGAP6 LOC105374769 AC069366.2 AC064799.2 GABBR2 ENSG00000230132 AL161747.2 C22orf39 FCSK RN7SL271P SLC40A1 AL731537.2
ENSG00000238085 RNA5SP323 LINC02739 PPIAP50 MIR4456 ENSG00000236592 COXFA4P4 ADA2 ENSG00000253438 ENSG00000267140 TM6SF1 ICE2P2 ENSG00000238221 NKX3-1 SCARA3 DPF1 TRIM59 AP001469.3 ENSG00000270634 RNU6-551P PEX14 ENSG00000276570 TRIM10 APLN AC004975.2
ENSG00000228453 LOC105373643 RN7SL44P KCNJ16 MYSM1 RNA5SP491 KCNQ5-IT1 AC023128.1 LOC101928475 THSD4 AC131649.1 DPM1 LOX RPS2P20 MIR6745 RNU6-196P ENSG00000234206 ENSG00000247373 GET3 ENSG00000232259 LRRC2-AS1 FABP9 MIR4274 NPBWR2 RNU6-1123P
RNY4P36 GRAMD4 ENSG00000228238 LOC100129734 MED26 AC034198.2 ENSG00000241888 AJAP1 RPL23AP1 AP001271.1 S100A5 TRBV23-1 AC012442.1 AC004803.1 ENSG00000226098 GOLM1 TECRL CAPN15 RASL11A RPS2P34 KLK2 ENSG00000264970 SLC29A1 RRM2P2 ENSG00000248569
SEPTIN7P12 B9D2 ENSG00000188223 OR13K1P ZNF385D FAM156A ENSG00000213194 TAF6 PLCXD2 PI3 RNA5SP74 RTL8A RNU6-644P MIR3929 MAGEF1 AL133492.1 ENSG00000218499 RN7SL668P TRBV10-2 MCUR1 CD68 AL160313.2 CNKSR2 ADAMTS9 RPS6P23
AC114321.1 AL353615.1 ADCYAP1 HSD17B4 LOC100533677 ENSG00000271423 LOC100287792 RNU6-1172P ENSG00000282889 KDM6B NPY1R ENSG00000260905 MIR5706 IQUB RNA5-8SP4 ENSG00000273217 OSM ECH1 RNU6-1227P QRFPR RBFOX1 RPS24P17 H4C4 ZNF878 LINC02734
AC092807.3 C1orf185 AC083880.1 RNPEP RNU5F-2P ENSG00000226723 ENSG00000256835 SREK1IP1 ENSG00000249898 AC107909.1 AC008154.2 ENSG00000239500 ENSG00000268731 MRPS9-AS1 ENSG00000257580 MASP1 SNORD112 LINC02587 LINC01451 ZNF566 AC063962.1 LOC100130268 CERT1 TTLL9 C18orf32
AC015908.4 GLTPD2 NME9 ENSG00000258769 XPO6 ELK3 AC104411.1 AC099554.1 LENG9 IP6K1 TRAV33 AC074135.1 RNU6-724P KLHL26 LY6G5B RPL37P10 ANKRD49 ATAD3A ENSG00000187172 KCNH4 RXYLT1-AS1 TXNDC15 STING1 ENSG00000278104 ENSG00000257830
ENSG00000232212 ENSG00000213118 AL121852.1 STX8 CGAS ENSG00000244490 FBXO21 ENSG00000251504 SNORD116-7 GCAT H3P41 DFFA HEATR1 AC069148.1 AGXT2 ENSG00000250573 SFRP1 AC245884.10 ENSG00000248202 ZNF844 RAP1A CXCL2 ENSG00000265698 AC113608.2 ARRDC4
ENSG00000280683 ENSG00000281635 TEKTL1 SDHAP3 WNT7A PELP1 ENSG00000263917 EIF4A1P4 RNU7-10P GNG5 ENSG00000255921 ENSG00000243044 TUBB4BP2 ENSG00000186369 HRAT17 LINC02565 GPAT2P2 ENSG00000205579 MTCL2 ENSG00000256100 HACE1 DIP2C ENSG00000280323 LOC101928937 ZMIZ1
NSMAF GPR183 OPHN1 RN7SL321P TMEM266-AS1 ENSG00000274293 LOC105374943 ENSG00000227836 DGAT2 ENSG00000280176 LINC01785 ENSG00000235366 AC009804.2 ENSG00000248895 TIRAP-AS1 AC099066.1 LINC02272 SMAD7 ENSG00000237107 ENSG00000280149 AC005726.5 C13orf42 HPS6 AC111149.1 ENSG00000258636
CTRB1 AKAP8P1 RXFP4 ENSG00000267736 MOB3C KCNIP2-AS1 H3P9 NMT2 SLC9C2 HMGB1P35 AC134775.1 AC023078.1 AC027419.2 ENSG00000230433 AL138831.2 PHPT1 SIGLECL1 RPL6P17 DUTP6 HMGCLL1 OTUD1 ANKRD30BL AC114501.3 AC005832.1 AC009975.2
AC100848.1 IL2RG MIR597 AC006042.4 ZNF544 ZBED3 AC016885.1 ENSG00000256500 ENSG00000235513 UNK PRSS35 LINC02174 RNU6-119P ENSG00000270611 ENSG00000279096 FKBP1C ENSG00000275939 PSME2P3 ENSG00000259641 ENSG00000256148 HORMAD2 ENSG00000274272 NIFKP5 DPY19L2P3 IGHVIII-47-1
ENSG00000257666 NXPE1 MIR4293 RPL34P27 MIR128-1 NIN GBP6 RAET1M PRAMEF20 LRRC37A6P TMEM52B CTNS GSC OR10V3P RN7SL731P ERICH6B KRT6A MGRN1 ANKRD2 AUNIP AC011461.1 ZNF525 ENSG00000220291 AOC3 AC004551.1
IQCH SNORD18B FBXO27 ENSG00000275956 SUN2 RNU2-56P TMEM213 LRRC75B RNU6-759P AC011481.1 EFEMP2 SLC10A5P1 ENSG00000213076 MUPP ENSG00000235994 NUDT19 ENSG00000229982 AL121988.1 LOC107986448 ARHGEF1 ENSG00000237001 ENSG00000234102 PICART1 METAP1 UQCRHP1
ENSG00000234773 RPS4XP6 FAM229A CTSL3P AL731577.1 ENSG00000280607 ENSG00000235166 DSCAM-AS1 AC092431.1 ENSG00000258569 ENSG00000227785 AL354984.2 C1QTNF1 LOC124902571 ACBD7 AL121999.1 AC006305.2 EIF4E2P1 SPPL3 GNAO1-DT CCS GEMIN6 ID4 MIR193BHG AC127522.1
MYO1H BPIFB4 LMOD3 ASB18 FAM120C HLF RNU6-856P ENSG00000279100 S100A7 ENSG00000270090 ENSG00000237661 RPL9P6 HMGCS1 AC027763.2 MPZ BTNL8 ENSG00000236908 AC015802.1 AC087289.2 ENSG00000279257 AC018926.1 RNU7-124P MRPL15 AP001439.1 RAVER1
ENSG00000259019 AC006064.1 LOC124904535 ADGRD1 AC022182.1 RNA5SP180 RNA5SP35 ENSG00000227644 TAS2R60 ANXA9 SAP18P1 ENSG00000279455 MARK2P11 KIAA1614 SNORA31B ENSG00000279940 AL136172.1 LOC100506274 AC011825.2 ENSG00000278919 RAB28 RPS24P12 TYROBP LINC00656 OR5H6
RPS4XP20 ENSG00000279543 ARHGAP21 LINC00904 ENSG00000218582 ENSG00000276398 AC074044.1 PDCL2P2 ENSG00000243822 PFDN1 ENSG00000230869 ERBB3 THAP12 RPL23P11 LMO7-AS1 MIR6827 ENSG00000279766 PCMTD1 SALL4P1 YIPF6 NCKAP1L HAUS3 SCIMP ELMO2P1 TTC23L
DNAL1 GPC3 ENSG00000280396 RPL21P89 AP001107.2 PWWP2B Z97192.3 LOC100131553 ENSG00000231280 RGL4 IGSF11-AS1 CFAP97D1 TINCR LCN1P1 CORO2A FCRL1 SNORA37 AL662844.4 HNRNPA1P49 H4C3 ENSG00000271644 AL445288.1 SAMD11 LINC01266 SSBP3P6
LOC101929488 ZNF876P AC025811.1 MIR2113HG ENSG00000233247 AC010328.1 RNU7-52P PRELID1 WASF1 UBOX5-AS1 ENSG00000279786 POLR2G OR7E156P ENSG00000279411 CFAP74 ACSM3 RNU6-1 ENSG00000229332 SIN3B AC010247.2 UNC13D LOC401703 RN7SL113P ENSG00000227358 ENSG00000260498
AC023830.2 RNU6-1327P LOC101928087 UGT1A6 PLCG1 AL356753.1 AL442067.2 SATL1 SOCS4 AC078828.1 ENSG00000248113 ENSG00000248161 ENSG00000254247 SLC23A2 AL160286.3 TMEM239 H1-0 RPS15AP23 CLIP3 ENSG00000230309 CACNG3 PPIL6 ENSG00000214288 ENSG00000203804 TMEM229B
